Organism: Homo sapiens
Source: miEAA, miRBase Seed family mature

microRNAs (1):
hsa-miR-383-3p

microRNA set: CAGCACU
